Organism: Homo sapiens
Source: PTMsigDB
Category: kinase substrate sites curated by PhosphoSitePlus

Substrates and sites (23):
- PRKCD (protein kinase C delta): T507
- MAP3K5 (mitogen-activated protein kinase kinase kinase 5): S966
- SGK2 (serum/glucocorticoid regulated kinase 2): T253
- SGK3 (serum/glucocorticoid regulated kinase family member 3): T320
- PRKCZ (protein kinase C zeta): T410
- RPS6KA1 (ribosomal protein S6 kinase A1): S221
- PKN2 (protein kinase N2): T816
- PRKACA (protein kinase cAMP-activated catalytic subunit alpha): T198
- AKT3 (AKT serine/threonine kinase 3): T305
- MAP2K2 (mitogen-activated protein kinase kinase 2): S226
- EPAS1 (endothelial PAS domain protein 1): T324
- ITGB3 (integrin subunit beta 3): T779
- PIP5K1C (phosphatidylinositol-4-phosphate 5-kinase type 1 gamma): S448
- PDPK1 (3-phosphoinositide dependent protein kinase 1): S393; S410; S25; S396; S241; T513
- PAK1 (p21 (RAC1) activated kinase 1): T423
- PGK1 (phosphoglycerate kinase 1): T243
- MAP2K1 (mitogen-activated protein kinase kinase 1): S222
- AKT1 (AKT serine/threonine kinase 1): S473; T308
- PKN1 (protein kinase N1): S773; T774
- AKT2 (AKT serine/threonine kinase 2): T309
- SGK1 (serum/glucocorticoid regulated kinase 1): T256
- PRKCE (protein kinase C epsilon): T566
- RPS6KB1 (ribosomal protein S6 kinase B1): T412; S394; T252; T229

Kinase: PDK1/PDPK1
